# GO0009880 embryonic pattern specification

Organism: Rattus norvegicus
Source: miEAA, miRWalk GO mature

microRNAs (2):
- rno-miR-23b-3p
- rno-miR-494-3p
